anemia
Caenorhabditis elegans, Alliance of Genome Resources disease annotations

A hematopoietic system disease that is characterized by a decrease in the normal number of red blood cells.

Identifier: DOID:2355
Synonyms: anaemia; anemias
Parent terms: is a hematopoietic system disease
Child terms with annotated genes: autosomal dominant tubulointerstitial kidney disease 4 (10); X-linked dyserythropoietic anemia (1); microcytic anemia (41); hypochromic anemia (22); pancytopenia (3); folic acid deficiency anemia (3); macrocytic anemia (12); normocytic anemia (161); pyridoxine deficiency anemia (1); Refractory Anemia (26)
Evidence codes: IEA electronic annotation

Associated genes (36):
- abts-1 (Anion exchange protein): implicated via orthology, IEA based on BOR1 (Sce)
- abts-2 (Bicarbonate transporter-like transmembrane domain-containing protein): implicated via orthology, IEA based on BOR1 (Sce)
- abts-3 (Bicarbonate transporter-like transmembrane domain-containing protein): implicated via orthology, IEA based on BOR1 (Sce)
- abts-4 (Anion exchange protein): implicated via orthology, IEA based on SLC4A1 (Hsa)
- acn-1 (Inactive angiotensin-converting enzyme-related protein): implicated via orthology, IEA based on ACE (Hsa)
- aco-1 (Cytoplasmic aconitate hydratase): implicated via orthology, IEA based on Ireb2 (Rno)
- apr-1 (Adenomatous polyposis coli protein;Adenomatous polyposis coli protein-related protein 1): implicated via orthology, IEA based on Apc (Rno)
- bir-1 (Chromosomal passenger complex protein bir-1): marker via orthology, IEA based on BIRC5 (Hsa)
- bir-2 (Baculoviral IAP repeat-containing protein bir-2): marker via orthology, IEA based on BIRC5 (Hsa)
- C45B11.6 (Epoxide hydrolase): implicated via orthology, IEA based on EPHX1 (Hsa)
- cey-1 (CSD domain-containing protein): marker via orthology, IEA based on YBX1 (Hsa)
- cey-4 (CSD domain-containing protein): marker via orthology, IEA based on YBX1 (Hsa)
- dbl-1 (Protein dbl-1): marker via orthology, IEA based on Bmp6 (Rno)
- ercc-1 (ERCC1-like central domain-containing protein): implicated via orthology, IEA based on ERCC1 (Hsa)
- gpx-3 (Glutathione peroxidase 3): implicated via orthology, IEA based on GPX1 (Hsa), Gpx1 (Rno)
- gpx-4 (Glutathione peroxidase): implicated via orthology, IEA based on Gpx1 (Rno)
- gpx-5 (Glutathione peroxidase): implicated via orthology, IEA based on Gpx1 (Rno)
- gspd-1 (Glucose-6-phosphate 1-dehydrogenase): implicated via orthology, IEA based on G6PD (Hsa)
- gst-10 (Glutathione S-transferase P 10;glutathione transferase): implicated via orthology, IEA based on GSTM1 (Hsa)
- gst-23 (Glutathione S-transferase): implicated via orthology, IEA based on GSTM1 (Hsa)
- hap-1 (Inosine triphosphate pyrophosphatase): implicated via orthology, IEA based on ITPA (Hsa)
- hxk-2 (Phosphotransferase): implicated via orthology, IEA based on HK1 (Hsa)
- hxk-3 (Phosphotransferase): implicated via orthology, IEA based on HK1 (Hsa)
- mec-6 (Mechanosensory abnormality protein 6): marker via orthology, IEA based on PON1 (Hsa) | implicated via orthology, IEA based on PON1 (Hsa)
- mthf-1 (putative methylenetetrahydrofolate reductase (NADPH)): implicated via orthology, IEA based on MTHFR (Hsa)
- poml-2 (Arylesterase): marker via orthology, IEA based on PON1 (Hsa) | implicated via orthology, IEA based on PON1 (Hsa)
- poml-3 (SMP-30/Gluconolactonase/LRE-like region domain-containing protein): marker via orthology, IEA based on PON1 (Hsa) | implicated via orthology, IEA based on PON1 (Hsa)
- poml-4 (Arylesterase): implicated via orthology, IEA based on PON1 (Hsa) | marker via orthology, IEA based on PON1 (Hsa)
- rabs-5 (FYVE-type domain-containing protein): implicated via orthology, IEA based on RBSN (Hsa)
- rps-14 (Small ribosomal subunit protein uS11): implicated via orthology, IEA based on rps14 (Dre)
- smf-1 (NRAMP-like transporter smf-1): implicated via orthology, IEA based on SLC11A2 (Hsa)
- smf-2 (NRAMP-like transporter smf-2): implicated via orthology, IEA based on SLC11A2 (Hsa)
- smf-3 (NRAMP-like transporter smf-3): implicated via orthology, IEA based on SLC11A2 (Hsa)
- trt-1 (Telomerase reverse transcriptase): marker via orthology, IEA based on TERT (Hsa)
- unc-44 (AO66 ankyrin;Ankyrin-2;Trans-sialidase;UNC-44;ZU5 domain-containing protein): implicated via orthology, IEA based on ANK1 (Hsa)
- W01A11.1 (Epoxide hydrolase;Microsomal epoxide hydrolase): implicated via orthology, IEA based on EPHX1 (Hsa)

Further genes annotated to more specific terms (189):
cyp-35A4, hpo-31, gpi-1, cyp-33B1, rps-24, kcnl-4, xpf-1, rps-26, cytb-5.1, kcnl-1, F25B5.3, fnci-1, fcd-2, vab-1, rpl-27, apl-1, tpi-1, pag-3, pigt-1, rps-7, scav-3, abtm-1, cyp-35B2, dach-1, asp-12,
asp-3, gsr-1, rpl-35A, cyp-23A1, cyp-34A1, ver-4, dhfr-1, cyp-13A7, drh-3, kcnl-3, dog-1, cyp-13A1, piga-1, cyp-33C7, cyp-33C12, rpl-5, folt-3, asp-16, drh-1, folt-1, rps-27, rpl-11.2, paf-1, cyp-35B1, gcs-1,
cyp-13B2, glb-14, xnp-1, scav-4, cyp-13A6, ahcy-1, crn-7, cyp-13A4, cpi-1, cyp-35A1, cyp-13A8, cyp-35B3, cyp-33E1, cyp-34A9, rpl-8, cyp-33C4, folt-2, scav-2, slcr-46.2, add-2, sbds-1, K07E3.4, rpl-15, pyk-2, cyp-25A1,
rpl-35, cyp-13A5, add-1, R166.3, hbs-1, cyp-33C3, spc-1, lpin-1, dkc-1, pgk-1, hpo-19, glb-34, cyp-34A10, cyp-35A2, slx-1, cyp-25A2, pyk-1, rpl-11.1, unc-70, elt-1, cpi-2, W01C8.5, scav-6, cyp-13A12, crt-1,
asp-4, hsp-6, rpl-26, dyn-1, gap-1, cyp-13A3, rhr-1, apc-2, rps-15A, scav-1, rps-20, rhr-2, cyp-34A5, asp-7, ver-1, cyp-33C9, lars-2, rps-10, cyp-33E2, F38B2.4, mys-1, frm-1, rps-17, rpsa-1, cyk-4,
gss-1, C16D9.6, cyp-13A2, rad-51, cyp-34A6, asp-15, rps-19, cyp-35C1, yars-2, cyp-13A10, pus-1, ver-3, cyp-34A8, cyp-33D3, sec-23, cyp-35A5, cua-1, dhcr-7, bcl-11, rps-29, aman-2, cyp-34A7, cyp-25A4, cyp-33C5, dnj-15,
slc-46A, zen-4, tsr-2, asp-1, cyp-33D1, rps-28, cat-4, cyp-33C1, cyp-13A11, scav-5, glrx-5, brc-1, cyp-36A1, fpn-1.2, T26G10.3, cyp-35D1, asp-17, paf-2, T05H4.4, pezo-1, asp-5, fpn-1.1, cyp-34A2, asp-18, mtrr-1,
cyp-13B1, cyp-33C2, fan-1, nuc-1, rpl-18, cyp-25A3, cyp-33A1, cyp-35A3, cyp-33C6, amn-1, cyp-33C11, cyk-1, C09D4.1, cyp-33C8
